TAL2 (TAL bHLH transcription factor 2)
Homo sapiens, ChEA3 tissue library, upper GI

Content: genes co-expressed with the factor in samples of this tissue

Co-expressed genes (300):
OR5AO1P, ABHD17AP5, ACTR3BP3, PDC, RP11-541M12.3, ANKRD26P2, ST13P11, LARP7P4, FRG1KP, RPSAP40, CD1D, RP11-165N19.2, TMEM196, DBIL5P, ACR, RNF19BPY, ELOCP31, RP11-350G24.2, NEFM, FAAHP1, GPR32, RPL36AP43, RP11-460E7.8, GRIK4, CHST8,
PCDHA10, GOLGA2P8, RP11-2J18.1, RP11-462D18.2, PTPRR, RP3-422G23.4, MAP1B, ASIC2, RUNDC3B, TBX3, CHRNA2, NPY2R, ASPNAT, SEMA3E, AC006042.8, UNC5A, CCDC177, HOXD4, ETNK2, DNAJC6, MAP7D2, ZC3H14, STAR, NR2E1, PRLHR,
BAALC, ENC1, VSX1, COL6A6, ST13P6, LRRN3, EFCAB11, RNF157, TMEM255A, SKAP1, CALM2, VDAC1P4, TAPT1, NOS1, BRSK1, RP11-30B1.1, THUMPD3, OR6R2P, TMEM17, PPIL2, LRRTM1, ATP6V1G2, NCAN, NTNG2, CRABP1,
TENM4, CEP15, CDH12, C18orf32, MTCO1P15, SINHCAFP2, MTHFSD, TMOD2, HAND2, FNBP1L, KIFAP3, CCDC82, C1orf226, JAKMIP1, DPYSL5, SLAMF6, ADRA2C, CNGB1, RABIF, ETV1, FAM222A, ARL8A, TSPAN16, INA, CAPN10,
ANKDD1B, SH2D1B, TUBA1A, PJVK, CNTN6, MYT1L, PRR19, CSGALNACT1, DCAF4L2, ARMCX1, AGAP2, LHFPL4, MAPT, DUSP23, RAB3B, PPP1R1A, EPM2AIP1, FIMP1, BRSK2, LY6H, ERCC6L, GRID2, PDE6C, CARMIL3, RPL32P34,
STMN2, UNC13A, ASIC4, MTCYBP16, DLG2, PPP2R3A, PLEKHA1, NOL4, CELF5, KCND2, ARVCF, STK32B, SYN2, SHANK2, ADGRB1, ELAPOR2, RAB24, SYT7, SOX8, NES, RAB7B, FGFBP3, KCTD20, RP11-449H3.1, MYO5A,
ING4, CYCS, LTK, MMACHC, GAP43, NCOA7, SLC36A4, C1DP1, CHSY3, NOL4L, BORA, CALY, CAMTA1, SCG3, PAFAH1B3, ZDHHC22, PLPPR5, SPOCK1, RPS2P32, ITPK1, ERMN, SEC14L1P1, CPEB4, RPL23AP82, SPRTN,
RFTN1, B3GALT5, IGIP, CXXC5, ARSK, LENG9, TUBB4A, RUFY3, GPN3, PGLS, AACSP1, BANF1P3, MYL3, PRR4, MPZ, RGL4, ZNF17, LCTL, FASLG, TTF1, CACNB4, TCEAL2, FAM241B, BTBD8, NKAIN1,
AC004953.1, CTNNA2, RP11-849H4.2, KIF3A, ZNF138, B3GAT1, SCAF8, SHLD3, FAM114A1, NGB, HSP90B2P, RP11-886H22.1, RTN1, HOXD1, CLCN4, BACH2, RCN2, GPR176, CCDC88A, AC010980.2, INCA1, CITED1, ARPC5, TIMP4, ZNF841,
TAGLN3, NPIPB4, GPR37L1, MAP7, CORO2A, NGFR, SMARCB1, PRPH, PARM1, CRTAP, ZBTB49, TMEM108, SYNGR3, KLHL8, CD300LD, ABCC8, TMEM198, RSU1P2, ASB8, GLOD4, GNAO1, TTBK1, MEAF6, RP11-51L5.2, KIF3C,
RP11-454F8.2, OTULIN, CCDC74B, MS4A5, EHD3, ARL6IP5, RP11-624J6.2, BDP1, TTLL2, AC213203.1, DRAXIN, ASRGL1, LRRTM2, ELAVL3, VPS33B, SRP19, SLC4A8, PCSK1N, CCNJL, CDC42EP5, PMS2P9, SCN9A, RPP30, ICA1L, TSTD2,
GNAI3, NBEA, CA6, ZNF10, DZIP3, HNRNPA1L2, C14orf132, ANKRD12, ST3GAL6, UNC45B, NALF1, MOSPD1, USP20, EPHA6, SLC27A4, AKAP10, PTPRN, PANX2, RFC2, CYP3A4, FPR2, ARHGAP25, RNF216, RXRB, AHCYP7
